Organism: Mus musculus
Source: Gene Ontology annotations
Aspect: biological process
Evidence codes: ISO sequence orthology

Genes annotated directly (1):
- Sirt1 (sirtuin 1): involved in, ISO

GO term: cellular response to resveratrol
Any process that results in a change in state or activity of a cell (in terms of movement, secretion, enzyme production, gene expression, etc.) as a result of a resveratrol stimulus.
Identifier: GO:1904639
Parent terms: is a cellular response to oxygen-containing compound; is a response to resveratrol
